Organism: Aspergillus nidulans FGSC A4
Source: Gene Ontology annotations
Aspect: biological process
Evidence codes: IBA biological aspect of ancestor; IEA electronic annotation

Genes annotated directly (1):
- ANIA_10865 (rRNA-processing FCF1 family protein): involved in, IBA; IEA

Genes annotated directly: involved in, IEA (12):
- ANIA_00305 (snoRNA-binding rRNA-processing protein DIP2)
- ANIA_02759 (18S rRNA pseudouridine methyltransferase)
- mrd1 (RNA-binding ribosome biosynthesis protein MRD1)
- ANIA_02147 (protein rrp5)
- pno1
- ANIA_01474 (rRNA-processing endoribonuclease)
- ANIA_04456 (ribosomal RNA-processing protein RRP9)
- ANIA_08183 (snoRNA-binding rRNA-processing protein PWP2)
- ANIA_07458 (WD40 repeat domain-containing protein)
- ANIA_06265 (WDR46/Utp7 family WD40 repeat domain-containing protein)
- nop58 (RNA-processing protein NOP58)
- ANIA_06334 (GTPase BMS1)

Genes annotated directly: involved in, IBA (4):
nop9, ANIA_04460, esf2, noc4

GO term: endonucleolytic cleavage to generate mature 5'-end of SSU-rRNA from (SSU-rRNA, 5.8S rRNA, LSU-rRNA)
Endonucleolytic cleavage between the 5'-External Transcribed Spacer (5'-ETS) and the 5' end of the SSU-rRNA of a tricistronic rRNA transcript that contains the Small Subunit (SSU) rRNA, the 5.8S rRNA, and the Large Subunit (LSU) rRNA in that order from 5' to 3' along the primary transcript, to produce the mature end of the SSU-rRNA.
Identifier: GO:0000472
Parent terms: is a endonucleolytic cleavage of tricistronic rRNA transcript (SSU-rRNA, 5.8S rRNA, LSU-rRNA); is a rRNA 5'-end processing; part of maturation of SSU-rRNA from tricistronic rRNA transcript (SSU-rRNA, 5.8S rRNA, LSU-rRNA)
